microRNA set: ACGCCAU
Species: Rattus norvegicus
Database: miEAA, miRBase Seed family mature

microRNAs (1):
rno-miR-122-3p
